Organism: Mus musculus
Source: Alliance of Genome Resources curated wild-type expression
Aspect: anatomical structure

Genes expressed here (13):
- Gata3 (GATA binding protein 3): (TS28, RNA in situ) PMID:7862157
- Ccl25 (C-C motif chemokine ligand 25): (TS28, RT-PCR) PMID:19923453
- Abcf1 (ATP-binding cassette, sub-family F member 1): (TS28, knock-in reporter) PMID:28542262
- Ccl17 (C-C motif chemokine ligand 17): (TS28, RT-PCR) PMID:19923453
- Adgre1 (adhesion G protein-coupled receptor E1): (TS28, RT-PCR) PMID:23762286
- Runx1 (runt related transcription factor 1): (TS28, RNA in situ) PMID:7862157
- Ccl21c: (TS28, RT-PCR) PMID:19923453
- Ccl21b (C-C motif chemokine ligand 21B (leucine)): (TS28, RT-PCR) PMID:19923453
- Ccl21a (C-C motif chemokine ligand 21 (serine)): (TS28, RT-PCR) PMID:19923453
- Runx2 (runt related transcription factor 2): (TS28, RNA in situ) PMID:7862157
- Ccl22 (C-C motif chemokine ligand 22): (TS28, RT-PCR) PMID:19923453
- Ccl19 (C-C motif chemokine ligand 19): (TS28, RT-PCR) PMID:19923453
- Ccl5 (C-C motif chemokine ligand 5): (TS28, RT-PCR) PMID:19923453

Structure: inguinal lymph node
Identifier: EMAPA:35431
Parent terms: is a lymph node; part of pelvic region of trunk
